Organism: Homo sapiens
Source: Enrichr library BioPlex 2017
Set type: proteins that physically interact with the named protein or belong to its complex
Resource: http://bioplex.hms.harvard.edu/

Genes (18):
- ADCK2 (aarF domain containing kinase 2)
- ATP11C (ATPase phospholipid transporting 11C (ATP11C blood group))
- ATP2B4 (ATPase plasma membrane Ca2+ transporting 4)
- CHPT1 (choline phosphotransferase 1)
- DNAJC18 (DnaJ heat shock protein family (Hsp40) member C18)
- EPHX1 (epoxide hydrolase 1)
- IGHA2 (immunoglobulin heavy constant alpha 2 (A2m marker))
- LRRC8E (leucine rich repeat containing 8 VRAC subunit E)
- OSBPL8 (oxysterol binding protein like 8)
- PDZD8 (PDZ domain containing 8)
- SLC12A6 (solute carrier family 12 member 6)
- SLC12A7 (solute carrier family 12 member 7)
- SLC12A9 (solute carrier family 12 member 9)
- SLC41A3 (solute carrier family 41 member 3)
- SLC6A6 (solute carrier family 6 member 6)
- TAOK2 (TAO kinase 2)
- TMEM63A (transmembrane protein 63A)
- TYW1 (tRNA-yW synthesizing protein 1 homolog)

Set: NMUR2
